Organism: Homo sapiens
Source: MSigDB 2026.2.Hs, Reactome pathways

Members (53):
AAMP, ADAM10, ADAM12, ADAM17, AREG, ARHGEF7, BTC, CBL, CDC42, CSK, EGF, EGFR, EPGN, EPN1, EPS15, EPS15L1, EREG, GAB1, GRB2, HBEGF, HGS, HRAS, KRAS, LRIG1, NRAS,
PAG1, PIK3CA, PIK3R1, PLCG1, PTPN11, PTPN12, PTPN3, PTPRK, PXN, RPS27A, SACK1A, SACK1B, SACK1D, SH3GL1, SH3GL2, SH3GL3, SH3KBP1, SHC1, SOS1, SPRY1, SPRY2, SRC, STAM, STAM2, TGFA,
UBA52, UBB, UBC

Gene list: REACTOME_SIGNALING_BY_EGFR
Signaling by EGFR
Exact source: R-HSA-177929
